Organism: Mus musculus
Source: Rat Genome Database disease ontology annotations
Evidence codes: IAGP association of genotype and phenotype; ISO sequence orthology

Genes annotated directly (3):
- Invs (inversin): IAGP from MouseDO; ISO from CTD; ISO from OMIM; 2 more
- Nphp4: ISO from ClinVar PMID:25741868
- Ttc21b (tetratricopeptide repeat domain 21B): ISO from ClinVar PMID:16199547

Disease: nephronophthisis 2
A nephronophthisis that has material basis in homozygous or compound heterozygous mutation in the INVS gene on chromosome 9q31.
Identifier: DOID:0111113
Synonyms: infantile nephronophthisis; infantile nephronophthisis 2; NPH2; NPHP2
Parent terms: is a nephronophthisis
